Organism: Mus musculus
Source: Gene Ontology annotations
Aspect: cellular component
Evidence codes: IEA electronic annotation; ISO sequence orthology; ISS sequence or structural similarity

Genes annotated directly (1):
- Numa1 (nuclear mitotic apparatus protein 1): located in, ISS; IEA; ISO

GO term: cytoplasmic microtubule bundle
Any microtubule bundle that is part of a cytoplasm.
Identifier: GO:1905720
Synonyms: microtubule bundle of cytoplasm; microtubule fascicle of cytoplasm
Parent terms: is a microtubule bundle; part of cytoplasm
